regulation of cell projection organization
Mus musculus, Gene Ontology annotations

Any process that modulates the frequency, rate or extent of a process involved in the formation, arrangement of constituent parts, or disassembly of cell projections.

Identifier: GO:0031344
Synonyms: regulation of cell projection organisation
Parent terms: is a regulation of cellular component organization
Regulates: regulates cell projection organization
Child terms with annotated genes: negative regulation of cell projection organization (230); positive regulation of cell projection organization (487); regulation of cell projection assembly (245); regulation of plasma membrane bounded cell projection organization (807); regulation of neuron projection arborization (15)
Aspect: biological process
Further genes annotated only to more specific terms: 816
Evidence codes: IBA biological aspect of ancestor; IDA direct assay; IEA electronic annotation; IMP mutant phenotype; ISO sequence orthology; ISS sequence or structural similarity

Genes annotated directly (6):
- Arap1 (ArfGAP with RhoGAP domain, ankyrin repeat and PH domain 1): involved in, IBA
- Cimap3 (ciliary microtubule associated protein 3): involved in, IMP PMID:20643351; IBA
- Ermn (ermin, ERM-like protein): acts upstream of or within, IDA (regulates cell projection organization) PMID:16421295 | involved in, IBA; IEA; ISO
- Lrrk2 (leucine-rich repeat kinase 2): involved in, IBA
- Macf1 (microtubule-actin crosslinking factor 1): involved in, IEA
- Sema4d (sema domain, immunoglobulin domain (Ig), transmembrane domain (TM) and short cytoplasmic domain, (semaphorin) 4D): involved in, ISS; IEA; ISO
